# PD226944

Organism: Homo sapiens
Source: Probes & Drugs

Targets (4):
- LMNA (lamin A/C): biochemical pActivity 4.75
- RORC (RAR related orphan receptor C): biochemical pActivity 5.05
- THRB (thyroid hormone receptor beta): biochemical pActivity 6.1
- TP53 (tumor protein p53): biochemical pActivity 4.75
